dephosphorylation (GO:0016311)
Mus musculus, miEAA, GO Annotations indirect mature

microRNAs (74):
- mmu-miR-3087-3p
- mmu-miR-362-5p
- mmu-miR-5101
- mmu-miR-362-3p
- mmu-miR-743b-3p
- mmu-miR-466m-3p
- mmu-miR-466i-3p
- mmu-miR-335-3p
- mmu-miR-466f-3p
- mmu-miR-136-5p
- mmu-miR-10b-5p
- mmu-miR-467f
- mmu-miR-122-5p
- mmu-miR-706
- mmu-miR-467g
- mmu-miR-709
- mmu-miR-125a-5p
- mmu-miR-669f-3p
- mmu-miR-466l-5p
- mmu-miR-450a-5p
- mmu-miR-223-3p
- mmu-miR-495-3p
- mmu-miR-494-3p
- mmu-miR-3059-5p
- mmu-miR-1954
- mmu-miR-186-5p
- mmu-miR-199a-5p
- mmu-miR-149-5p
- mmu-miR-1298-5p
- mmu-miR-190a-5p
- mmu-miR-339-5p
- mmu-miR-3470a
- mmu-miR-466o-3p
- mmu-miR-327
- mmu-miR-124-3p
- mmu-miR-466d-3p
- mmu-miR-329-3p
- mmu-miR-466b-3p
- mmu-miR-1192
- mmu-miR-10a-5p
- mmu-miR-1306-5p
- mmu-miR-290a-5p
- mmu-miR-296-3p
- mmu-miR-3062-5p
- mmu-miR-3095-3p
- mmu-miR-3108-5p
- mmu-miR-466e-3p
- mmu-miR-466d-5p
- mmu-miR-466i-5p
- mmu-miR-125b-5p
- mmu-miR-665-3p
- mmu-miR-743a-3p
- mmu-miR-129-5p
- mmu-miR-544-3p
- mmu-miR-466k
- mmu-miR-1b-5p
- mmu-miR-30e-5p
- mmu-miR-297b-3p
- mmu-miR-224-5p
- mmu-miR-139-5p
- mmu-miR-297a-5p
- mmu-miR-499-5p
- mmu-miR-5135
- mmu-miR-181b-5p
- mmu-miR-3082-5p
- mmu-miR-292a-5p
- mmu-miR-466p-3p
- mmu-miR-412-3p
- mmu-miR-145a-5p
- mmu-miR-7b-5p
- mmu-miR-466a-3p
- mmu-miR-1983
- mmu-miR-1264-3p
- mmu-miR-466c-3p
